# PAK7

Organism: Homo sapiens
Source: Enrichr library BioPlex 2017
Set type: proteins that physically interact with the named protein or belong to its complex
Resource: http://bioplex.hms.harvard.edu/

Genes (23):
- SUPT4H1 (SPT4 homolog, DSIF elongation factor subunit)
- GATD1 (glutamine amidotransferase class 1 domain containing 1)
- METAP1D (methionyl aminopeptidase type 1D, mitochondrial)
- AMZ2 (archaelysin family metallopeptidase 2)
- RBM6 (RNA binding motif protein 6)
- CARMIL1 (capping protein regulator and myosin 1 linker 1)
- TBC1D2B (TBC1 domain family member 2B)
- UBR2 (ubiquitin protein ligase E3 component n-recognin 2)
- SUPT5H (SPT5 homolog, DSIF elongation factor subunit)
- GMPPA (GDP-mannose pyrophosphorylase A)
- PAK4 (p21 (RAC1) activated kinase 4)
- USP7 (ubiquitin specific peptidase 7)
- MRPL39 (mitochondrial ribosomal protein L39)
- FBLN1 (fibulin 1)
- OBSL1 (obscurin like cytoskeletal adaptor 1)
- ZNF598 (zinc finger protein 598, E3 ubiquitin ligase)
- ARHGEF11 (Rho guanine nucleotide exchange factor 11)
- ARHGEF2 (Rho/Rac guanine nucleotide exchange factor 2)
- CCDC138 (coiled-coil domain containing 138)
- YWHAZ (tyrosine 3-monooxygenase/tryptophan 5-monooxygenase activation protein zeta)
- PLK1 (polo like kinase 1)
- AURKA (aurora kinase A)
- TANC2 (tetratricopeptide repeat, ankyrin repeat and coiled-coil containing 2)
